Organism: Homo sapiens
Source: Probes & Drugs

Targets (5):
- DAO (D-amino acid oxidase): biochemical pActivity 5.94
- PPO1: biochemical pActivity 4.66
- PPO2: biochemical pActivity 4.66
- PPO3: biochemical pActivity 4.66
- PPO4: biochemical pActivity 4.66

Compound: PD243595
